# blood vessel endothelial cell migration (GO:0043534)

Organism: Homo sapiens
Source: miEAA, GO Annotations indirect mature

microRNAs (224):
hsa-let-7c-5p, hsa-let-7f-5p, hsa-miR-100-5p, hsa-miR-101-3p, hsa-miR-106a-5p, hsa-miR-106b-5p, hsa-miR-1193, hsa-miR-1207-5p, hsa-miR-1233-5p, hsa-miR-1237-3p, hsa-miR-124-3p, hsa-miR-1250-3p, hsa-miR-125a-3p, hsa-miR-125b-5p, hsa-miR-1273h-5p, hsa-miR-128-3p, hsa-miR-129-5p, hsa-miR-1290, hsa-miR-1294, hsa-miR-1296-5p, hsa-miR-1305, hsa-miR-130b-5p, hsa-miR-1468-3p, hsa-miR-149-3p, hsa-miR-149-5p,
hsa-miR-150-5p, hsa-miR-153-5p, hsa-miR-15b-3p, hsa-miR-17-5p, hsa-miR-1827, hsa-miR-186-3p, hsa-miR-1915-5p, hsa-miR-192-5p, hsa-miR-193b-3p, hsa-miR-197-3p, hsa-miR-203b-3p, hsa-miR-20a-5p, hsa-miR-20b-5p, hsa-miR-211-5p, hsa-miR-214-5p, hsa-miR-215-5p, hsa-miR-2276-3p, hsa-miR-24-3p, hsa-miR-2467-3p, hsa-miR-26b-5p, hsa-miR-27b-3p, hsa-miR-302a-3p, hsa-miR-302b-3p, hsa-miR-302c-3p, hsa-miR-302d-3p,
hsa-miR-302e, hsa-miR-30b-3p, hsa-miR-30c-1-3p, hsa-miR-30c-2-3p, hsa-miR-3119, hsa-miR-3122, hsa-miR-3136-3p, hsa-miR-3149, hsa-miR-3165, hsa-miR-3167, hsa-miR-3187-3p, hsa-miR-3202, hsa-miR-324-3p, hsa-miR-331-3p, hsa-miR-335-5p, hsa-miR-338-3p, hsa-miR-3650, hsa-miR-3663-5p, hsa-miR-3675-3p, hsa-miR-3689a-3p, hsa-miR-3689b-3p, hsa-miR-3689c, hsa-miR-370-5p, hsa-miR-372-3p, hsa-miR-373-3p,
hsa-miR-378a-5p, hsa-miR-381-3p, hsa-miR-383-3p, hsa-miR-3913-5p, hsa-miR-3918, hsa-miR-3929, hsa-miR-3934-5p, hsa-miR-4257, hsa-miR-4267, hsa-miR-4284, hsa-miR-4297, hsa-miR-4310, hsa-miR-4316, hsa-miR-4329, hsa-miR-4434, hsa-miR-4435, hsa-miR-4436b-3p, hsa-miR-4453, hsa-miR-4478, hsa-miR-4481, hsa-miR-450a-1-3p, hsa-miR-4512, hsa-miR-4516, hsa-miR-4524a-3p, hsa-miR-4531,
hsa-miR-4533, hsa-miR-4538, hsa-miR-4632-5p, hsa-miR-4635, hsa-miR-4649-3p, hsa-miR-4680-5p, hsa-miR-4684-5p, hsa-miR-4688, hsa-miR-4701-5p, hsa-miR-4708-3p, hsa-miR-4722-5p, hsa-miR-4728-5p, hsa-miR-4731-5p, hsa-miR-4745-5p, hsa-miR-4747-5p, hsa-miR-4753-3p, hsa-miR-4755-3p, hsa-miR-4761-5p, hsa-miR-4763-3p, hsa-miR-4768-3p, hsa-miR-4768-5p, hsa-miR-4772-3p, hsa-miR-4790-3p, hsa-miR-4802-3p, hsa-miR-484,
hsa-miR-486-3p, hsa-miR-490-3p, hsa-miR-5004-3p, hsa-miR-5008-5p, hsa-miR-501-3p, hsa-miR-502-3p, hsa-miR-512-3p, hsa-miR-518a-5p, hsa-miR-5196-5p, hsa-miR-519d-3p, hsa-miR-520a-3p, hsa-miR-520b-3p, hsa-miR-520c-3p, hsa-miR-520d-3p, hsa-miR-520e-3p, hsa-miR-520g-3p, hsa-miR-520h, hsa-miR-526b-3p, hsa-miR-527, hsa-miR-544a, hsa-miR-548ae-3p, hsa-miR-548ah-3p, hsa-miR-548aj-3p, hsa-miR-548aj-5p, hsa-miR-548am-3p,
hsa-miR-548aq-3p, hsa-miR-548aw, hsa-miR-548c-3p, hsa-miR-548f-5p, hsa-miR-548g-5p, hsa-miR-548j-3p, hsa-miR-548s, hsa-miR-548x-3p, hsa-miR-548x-5p, hsa-miR-5581-5p, hsa-miR-5589-5p, hsa-miR-5693, hsa-miR-5703, hsa-miR-588, hsa-miR-6079, hsa-miR-6131, hsa-miR-6132, hsa-miR-640, hsa-miR-6507-5p, hsa-miR-651-3p, hsa-miR-6513-5p, hsa-miR-6514-3p, hsa-miR-665, hsa-miR-671-5p, hsa-miR-6721-5p,
hsa-miR-6735-5p, hsa-miR-6743-5p, hsa-miR-6747-3p, hsa-miR-6759-3p, hsa-miR-6771-3p, hsa-miR-6778-5p, hsa-miR-6779-5p, hsa-miR-6780a-5p, hsa-miR-6785-5p, hsa-miR-6788-5p, hsa-miR-6790-3p, hsa-miR-6799-5p, hsa-miR-6808-5p, hsa-miR-6811-3p, hsa-miR-6814-5p, hsa-miR-6817-3p, hsa-miR-6818-5p, hsa-miR-6821-3p, hsa-miR-6821-5p, hsa-miR-6833-3p, hsa-miR-6836-5p, hsa-miR-6847-3p, hsa-miR-6867-5p, hsa-miR-6871-5p, hsa-miR-6873-3p,
hsa-miR-6879-5p, hsa-miR-6880-5p, hsa-miR-6883-5p, hsa-miR-6893-5p, hsa-miR-7106-5p, hsa-miR-7110-3p, hsa-miR-7155-3p, hsa-miR-7157-5p, hsa-miR-7158-3p, hsa-miR-7160-5p, hsa-miR-764, hsa-miR-767-5p, hsa-miR-7843-5p, hsa-miR-7850-5p, hsa-miR-7977, hsa-miR-8070, hsa-miR-8071, hsa-miR-876-5p, hsa-miR-877-3p, hsa-miR-887-5p, hsa-miR-9-5p, hsa-miR-92a-3p, hsa-miR-93-5p, hsa-miR-940
